# single guanine insertion binding

Organism: Canis lupus familiaris
Source: Gene Ontology annotations
Aspect: molecular function
Evidence codes: IEA electronic annotation

Binding to a double-stranded DNA region containing a single guanine insertion or a deletion that results in an unpaired guanine.

Genes annotated directly (3):
- MSH2 (mutS homolog 2): contributes to, IEA
- MSH3 (mutS homolog 3): contributes to, IEA
- MSH6 (mutS homolog 6): contributes to, IEA

Identifier: GO:0032142
Parent terms: is a single base insertion or deletion binding
